GO term: R-SMAD binding
Species: Rattus norvegicus
Database: Gene Ontology annotations
Description: Binding to a receptor-regulated SMAD signaling protein.
Identifier: GO:0070412
Synonyms: pathway restricted SMAD binding; pathway-restricted SMAD binding; receptor regulated SMAD binding; receptor-regulated SMAD binding
Parent terms: is a SMAD binding
Aspect: molecular function
Evidence codes: IBA biological aspect of ancestor; IEA electronic annotation; IPI physical interaction; ISO sequence orthology; ISS sequence or structural similarity

Genes annotated directly (3):
- Ldlrad4 (low density lipoprotein receptor class A domain containing 4): enables, IEA; IBA; ISO
- Parp1 (poly (ADP-ribose) polymerase 1): enables, IPI with Smad3 PMID:22073128
- Ppm1a (protein phosphatase, Mg2+/Mn2+ dependent, 1A): enables, ISS; ISO

Genes annotated directly: enables, IEA; ISO (12):
- Ankrd1 (ankyrin repeat domain 1)
- Ddx5 (DEAD-box helicase 5)
- Drosha (drosha ribonuclease III)
- Fos (Fos proto-oncogene, AP-1 transcription factor subunit)
- Foxh1 (forkhead box H1)
- Pmepa1 (prostate transmembrane protein, androgen induced 1)
- Smad3 (SMAD family member 3)
- Smad4 (SMAD family member 4)
- Smad6 (SMAD family member 6)
- Smurf1 (SMAD specific E3 ubiquitin protein ligase 1)
- Stub1 (STIP1 homology and U-box containing protein 1)
- Zc3h3 (zinc finger CCCH type containing 3)

Genes annotated directly: enables, ISO (12):
Pax6 Ranbp3 Axin1 Smad2 Jun Men1 Trim33 Zeb2 Rgcc Mtmr4 Myocd Pparg
